Set: establishment of protein localization to organelle (GO:0072594)
Species: Caenorhabditis elegans
Database: WormEnrichr library GO Biological Process 2018
Set type: genes annotated to a Gene Ontology biological process

Genes (26):
- hcp-3 (Histone H3-like centromeric protein hcp-3)
- xpo-2 (Exportin-2;Exportin-2 C-terminal domain-containing protein)
- T16G12.6 (Exportin-T)
- ima-2 (Importin subunit alpha-2)
- npp-2 (Nuclear pore complex protein Nup85)
- unc-112 (Protein unc-112)
- npp-3 (Nuclear Pore complex Protein)
- tsr-1 (Xpo1 domain-containing protein)
- hcp-4 (HoloCentric chromosome binding Protein)
- npp-14 (Nuclear pore complex protein 14)
- ran-1 (GTP-binding nuclear protein ran-1)
- C37C3.12 (Pituitary tumor-transforming gene 1 protein-interacting protein)
- npp-10 (Nuclear pore complex protein Nup98)
- npp-4 (Nucleoporin p58/p45)
- ima-1 (Importin subunit alpha-1)
- nxt-1 (NTF2-related export protein)
- ran-4 (putative nuclear transport factor 2)
- npp-20 (Protein SEC13 homolog)
- npp-13 (Nuclear pore protein)
- npp-11 (Nsp1_C domain-containing protein)
- npp-15 (Nuclear pore complex protein 15)
- npp-7 (RanBP2-type domain-containing protein)
- ima-3 (Importin subunit alpha-3)
- let-413 (PDZ domain-containing protein;Protein Scribble homolog let-413)
- npp-8 (Nucleoporin Nup133/Nup155-like C-terminal domain-containing protein;Nucleoporin Nup133/Nup155-like N-terminal domain-containing protein;Nucleoporin_N domain-containing protein)
- npp-5 (Nuclear pore complex protein 5)
